Transcription factor: ZNF250 (zinc finger protein 250)
Species: Homo sapiens
Database: ChEA3 tissue library, urinary
Content: genes co-expressed with the factor in samples of this tissue

Co-expressed genes (300):
ZNF814, FAM227A, ZNF506, ZNF844, ZNF793, HINFP, ZNF568, ZNF26, AP4S1, CEP43, GTF2IRD2, ZNF726, CNKSR3, ZNF557, ZNF549, TMEM67, VPS53, MPV17L, MED17, HEMK1, SCAI, FAM221A, ZNF397, ZNF431, BCAS4,
ZNF674, ZBTB8B, BMPR1A, MAPKAPK5, ZFP14, ELMOD3, PAAF1, THAP6, LRIG2, RILPL1, SLC60A2, HERC4, DNAL1, ZNF587, OPRD1, LRCH3, C3orf62, ZNF891, RAD51D, ZNF8, AGO3, ZNF555, XPNPEP3, TAF8, ORC4,
DZANK1, ZNF70, DRC8, ARL17B, TFDP2, ZNF264, TCEANC2, ZBTB25, RP11-111M22.2, ZNF548, C2orf81, HNRNPA1P54, ZNF429, PCBD2, RP11-286N22.8, ZNF559, MTO1, ZNF347, ZBTB8A, TMEM68, TAS2R4, CERS5, SCAND2P, TRAPPC2, CTCFL,
WDR31, ZNF268, ADGRD2, GFOD2, DNAJC24, PCSK7, TLCD2, AACS, MLANA, ZNF383, KCNA7, TMEM266, KIR3DX1, ZNF570, DRAXIN, CFAP107, A1BG, ZNF785, GRM6, ST3GAL2, TTYH1, ZNF329, RNFT2, NCBP3, ZNF445,
RP1-217P22.2, ZNF713, P2RX5-TAX1BP3, CLK3, ZNF20, USP8, KIN, NRDE2, RBM28, SAG, PTGES3L, ASB18, ZNF789, RFTN2, WDR97, RPS6KA5, ZNF382, CHST12, SMYD4, COX18, C12orf76, GPALPP1, SMG1P7, TMEM236, GK5,
ZNF765, ZNF660, CBFA2T2, LRTOMT, CFLAR, PCDHGA8, ZNF7, SFT2D2, MTPAP, ZNF835, RP11-586D19.1, WBP2NL, NICN1, SLC19A4P, IL12RB1, SLC25A16, ZNF426, N4BP2L2, TCEANC, ZNF774, GPR82, RP11-307A17.2, SPP2, ZNF829, FRRS1L,
OR7D2, PRAM1, CA6, TOR1AIP2, FBXO48, RABL2B, CASP16P, PIGL, RP11-1016B18.1, POLR2J3, MAP3K12, CRX, UBAP1L, WTIP, L3MBTL1, ZNF556, ZNF675, C5AR2, MORN3, ZNF470, EP400P1, PSMG4, RP11-226E21.4, RP11-44F14.1, GFI1B,
METTL21A, PDE11A, HAMP, MYCBPAP, LYRM4, ZNF843, ZNF606, TYW5, FERRY3, AP006285.1, AP006285.2, LINC02210, PCDHA9, ZNF677, RP11-270M14.1, IARS2P1, ZKSCAN3, ZNF619, ZNF273, MPLKIP, ECT2L, GOSR1, ZNF430, GABPB2, MRNIP,
TVP23C, RNF115, STKLD1, ABI2, EFCAB11, TSLIG3C, ZNF766, IRGQ, CTD-2245F17.3, BEND2, AP5S1, RP11-169L17.3, SLC27A5, ZNF37BP, GTPBP10, TRIM72, FCAR, POM121L7P, TCF23, RSPH3, SLC26A8, S100PBP, HOATZ, RP11-386I23.1, ODCP,
ZNF605, AC063976.7, ABHD18, CCDC38, AGBL2, ZNF599, CYP1A2, MPIG6B, DHODH, CLN5, ARIH1, NPIPB4, MOGAT3, MED28, TRIM73, KCNB1, CA5A, SLC35E3, USHBP1, BTBD18, HAUS3, FBXL20, CTD-2521M24.4, RILPL2, CATSPER2,
CFAP97D1, CTD-2206N4.4, CTD-3006G17.2, CTD-2554C21.2, CEP41, OR51E2, GNAI3, ARMC9, ZNF562, AMD1P4, CROCCP3, NME6, PDZD7, AC111200.2, PAPOLG, PSPN, CSF2RA, DNAAF1, CTD-2026D20.3, NARF, MRPS17P1, SPATA31C1, ZC3H14, RBM22P2, ZNF716,
VMAC, ZNF483, DELEC1, KCTD19, ZNF490, RP11-77H9.1, UQCRHL, ZNF492, ETF1P2, RP11-229P13.2, GMEB1, AC016712.1, FLJ42102, LRRD1, TBC1D27P, YWHAQP5, TMEM170A, DAND5, RPAIN, CEACAM8, RP11-551L14.4, MS4A10, RDH13, GTF2IP11, SPN
